Cancer cell, Lymph, Germinal center B-cell like——Diffuse large B cell lymphoma (GCB DLBCL)
Homo sapiens, CellMarker 2.0

Cell Ontology: CL:0001064
Papers: Combining gene expression profiling and machine learning to diagnose B-cell non-Hodgkin lymphoma. Blood cancer journal 2020 (PMID 32444689)
Tissue: Lymph
Condition: Germinal center B-cell like——Diffuse large B cell lymphoma (GCB DLBCL)

Marker genes (11):
- MAML3 (mastermind like transcriptional coactivator 3): experiment (PMID 32444689)
- BCL6#1（exon3-4）: experiment (PMID 32444689)
- LMO2 (LIM domain only 2): experiment (PMID 32444689)
- NEK6 (NIMA related kinase 6): experiment (PMID 32444689)
- ASB13 (ankyrin repeat and SOCS box containing 13): experiment (PMID 32444689)
- S1PR2 (sphingosine-1-phosphate receptor 2): experiment (PMID 32444689)
- MYBL1 (MYB proto-oncogene like 1): experiment (PMID 32444689)
- ITPKB (inositol-trisphosphate 3-kinase B): experiment (PMID 32444689)
- BCL6#1（exon1-2）: experiment (PMID 32444689)
- SERPINA9 (serpin family A member 9): experiment (PMID 32444689)
- MME (membrane metalloendopeptidase): reported as CD10; experiment (PMID 32444689)
